protein binding involved in heterotypic cell-cell adhesion
Bos taurus, Gene Ontology annotations

Binding to a protein or protein complex contributing to the adhesion of two different types of cells.

Identifier: GO:0086080
Parent terms: is a cell-cell adhesion mediator activity
Aspect: molecular function
Evidence codes: IBA biological aspect of ancestor; IEA electronic annotation

Genes annotated directly (2):
- GLDN (gliomedin): enables, IEA
- IZUMO1 (izumo sperm-oocyte fusion 1): enables, IBA
